SPIB (Spi-B transcription factor)
Homo sapiens, ChEA3 tissue library, liver

Content: genes co-expressed with the factor in samples of this tissue

Co-expressed genes (300):
MRPS17P1, RP11-307A17.2, NPFFR1, AC073065.3, RP11-77H9.1, ZNF716, RPS6KA5, RP11-648O15.1, CFAP97D1, MORN3, OR7D2, ATP1A4, MTCO1P25, TCF23, ZNF556, SLC24A4, SLC35E3, OOEP, NANOG, AC016712.1, ZNF793, ZC3H12D, SLC52A1, SLC24A2, SAG,
RP11-229P13.2, HMGB1P39, RP11-809N15.3, RP11-586D19.1, RP11-124D2.7, DRAXIN, C2orf81, PAX5, CTD-2521M24.4, AL049794.1, ZNF99, ZBTB8B, CYP4F8, CACNG8, CFAP107, ZNF713, RP11-88I21.1, AC009967.3, ASB18, DDX25, OR4A14P, KIR3DX1, RP11-2I17.1, PNLIPRP1, RP4-659I19.1,
BCAS4, TMEM236, OPRD1, IZUMO2, ZNF554, ELOCP33, RP11-484L7.1, CCDC122, ACOT11, NIBAN3, NOS1, OPHN1, ZNF506, RP11-24B13.2, TERB1, PDZD7, RP11-570L14.1, HELB, TSLIG3C, PCDHGA8, RP11-169L17.3, FMO9P, PPP5D1P, RP11-270M14.1, LRRC74B,
CHST12, RNFT2, CFAP251, SPINK9, TMEM213, MAGEB6B, SLC36A2, CTRC, PDHA2, SLC7A14, HAP1, MGAT4C, DCAF8L1, RP4-701O16.5, RP13-150K15.1, RPL27AP5, RP11-15G8.1, RBM22P2, SLC9A4, NEK5, ZNF665, REXO1L1P, HMGB1P8, SSBP2, ZNF101,
LRTOMT, KRTAP9-12P, C1orf167, BNIP3P28, KCNRG, KCNMB1, CTD-2144E22.11, GABPB2, ZNF382, RP11-402K9.1, ZNF726, DOCK8-AS1, RPS20P22, HTN3, GSTO2, CHST6, DUSP28, AC074019.2, AP006285.1, AP006285.2, CCDC30, RP3-499B10.3, MYT1L, PTGES3L, RP11-495P10.9,
NLRP12, SPACA9, IZUMO1, RP11-44D5.1, FAM227A, RP11-390M11.1, WDR31, RP11-452D2.2, RP11-382D8.5, AP4S1, GYG2P1, AC010287.1, MCF2L2, AC011431.1, RP11-804M7.1, AP5S1, KCNA7, SLC19A4P, HTN1, ASTN2, AL023875.1, PINLYP, RP5-961K14.2, NLRP4, TSPAN10,
PBOV1, SCYL3, PLEKHA3, FMO8P, AC105339.1, P2RX5-TAX1BP3, FTH1P4, DLEU1, DISP2, YWHAQP5, RP5-1000K24.2, ZNF347, CCL22, RP11-624J6.2, KPNA5, VCY, VCY1B, OLA1P3, ZIM3, ATP9B, AC110926.4, WBP2NL, CTC-479C5.12, RP13-130D24.1, LRRC57,
RPL21P135, SLITRK1, PRR23C, SV2C, ZBTB8A, TLL2, UQCRHL, AL354828.1, CYB5R5, TBC1D8B, ADGRD2, ZNF835, HRH4, ADAMTSL3, C3orf70, CSMD3, NUDT19, TLCD3B, ORC4, MOBP, ORC6, RASEF, HINFP, SHISA9, TEX9,
ATAD3C, NME7, UBXN2A, LDHAL6CP, MIPOL1, RPS6P20, CIROZ, IGHVII-30-43, TRMT10B, MTRFR, HSP90AB4P, ZNF681, AC000367.1, TLR10, C4orf36, FAM241A, FFAR4, POLR2J3, PSPN, RP11-791G16.2, TRIM13, CTB-167G5.6, ZNF431, ACBD7, SLITRK5,
NOPCHAP1, RP11-386I23.1, RP11-483G21.3, KIAA2012, RSPH9, EYS, MDS2, SFT2D2, GSG1, TMEM266, LRRC36, FMO7P, SH3BGRL3, SMAD2, SPC25, ZKSCAN3, PLA2G2C, ADCY2, RP1-34L19.1, GNGT1, GSDMA, DGKB, FCRL1, DNAH7, NOS2P3,
LRRD1, RPSAP36, CIMIP5, CEP41, GABRG3, RPAP2, ORAI2, AC017081.1, AC017081.3, KCNC4, NACA4P, GRAMD4P3, WDPCP, CTC-543D15.1, RP11-266I3.1, IGHVII-20-3, INGX, TBC1D27P, RARRES2P7, ART3, TRIM73, NPAP1, CYB5R4, GRM6, TMPRSS12,
FBXO48, WDR17, PCDHA9, CYSLTR1, FGF13, ZNF26, RP11-111M22.2, AL354828.2, RIMS2, EIF4E, INO80C, SLC14A2, CCNB3P1, MAST1, EIF3EP2, KIF6, MYCBPAP, TBXA2R, KLHL33, LMNTD1, ATP8A2P1, ZNF283, NWD1, C8orf34, RP1L1
